absent sternum body
Mus musculus, Mouse Genome Informatics, Mammalian Phenotype annotations of single-gene genotypes

absence of the middle and longest portion of the sternum, lying between the manubrium superiorly and the xiphoid process inferiorly; the body of the sternum (gladiolus) is considerably lengthier, narrower, and thinner than the manubrium, attaining its greatest breadth close to the lower end

Identifier: MP:0012513
Synonyms: absent corpus sterni; absent gladiolus; absent mesosternum; absent midsternum; absent sternal body
Parent terms: is a abnormal sternum body morphology

Genes whose perturbation gives this phenotype (1):
- Foxc1 (forkhead box C1): Foxc1<ch>/Foxc1<ch>
